miR-544a-5p
Homo sapiens, TargetScan Human 7.2

Method: predicted from conserved seed matches in 3' UTRs; 8mer sites are usually the strongest, then 7mer-m8 and 7mer-A1

Predicted targets whose best site is 7mer-a1 (55):
- ADGRD2 (adhesion G protein-coupled receptor D2)
- AL589765.1
- ALG14 (ALG14 UDP-N-acetylglucosaminyltransferase subunit)
- ANKRD12 (ankyrin repeat domain 12)
- ARIH1 (ariadne RBR E3 ubiquitin protein ligase 1)
- ATRN (attractin)
- BBIP1 (BBSome interacting protein 1)
- BLOC1S2 (biogenesis of lysosomal organelles complex 1 subunit 2)
- CAMK2B (calcium/calmodulin dependent protein kinase II beta)
- CAPZB (capping actin protein of muscle Z-line subunit beta)
- CDC73 (cell division cycle 73)
- CENPA (centromere protein A)
- CHRM3 (cholinergic receptor muscarinic 3)
- CYB5B (cytochrome b5 type B)
- DCTN3 (dynactin subunit 3)
- DRC5 (dynein regulatory complex subunit 5)
- EIF4E3 (eukaryotic translation initiation factor 4E family member 3)
- ERP29 (endoplasmic reticulum protein 29)
- FSD2 (fibronectin type III and SPRY domain containing 2)
- GATA6 (GATA binding protein 6)
- GPATCH2L (G-patch domain containing 2 like)
- GRIN2B (glutamate ionotropic receptor NMDA type subunit 2B)
- HSCB (HscB mitochondrial iron-sulfur cluster cochaperone)
- HSD17B13 (hydroxysteroid 17-beta dehydrogenase 13)
- HSPH1 (heat shock protein family H (Hsp110) member 1)
- IFT74 (intraflagellar transport 74)
- JAKMIP2 (janus kinase and microtubule interacting protein 2)
- LRFN3 (leucine rich repeat and fibronectin type III domain containing 3)
- MAFG (MAF bZIP transcription factor G)
- MED20 (mediator complex subunit 20)
- MFRP (membrane frizzled-related protein)
- NFE2L3 (NFE2 like bZIP transcription factor 3)
- NPTX1 (neuronal pentraxin 1)
- NUP62CL (nucleoporin 62 C-terminal like)
- ONECUT2 (one cut homeobox 2)
- PPM1A (protein phosphatase, Mg2+/Mn2+ dependent 1A)
- PRR14L (proline rich 14 like)
- SGSM2 (small G protein signaling modulator 2)
- SLC44A2 (solute carrier family 44 member 2 (CTL2 blood group))
- SMAD2 (SMAD family member 2)
- SMAD6 (SMAD family member 6)
- SMAD7 (SMAD family member 7)
- SMNDC1 (survival motor neuron domain containing 1)
- SRSF10 (serine and arginine rich splicing factor 10)
- TASOR (transcription activation suppressor)
- TIPE3 (TNF alpha induced protein 8 like 3)
- TWNK (twinkle mtDNA helicase)
- TXNL4A (thioredoxin like 4A)
- UTP25 (UTP25 small subunit processome component)
- VTI1B (vesicle transport through interaction with t-SNAREs 1B)
- WAC (WW domain containing adaptor with coiled-coil)
- WNT10B (Wnt family member 10B)
- XYLT1 (xylosyltransferase 1)
- YBX1 (Y-box binding protein 1)
- ZNF638 (zinc finger protein 638)

Predicted targets whose best site is 7mer-m8 (103):
SLC6A11, PANX2, SLC35A4, RSPO3, DOK6, EIF4H, FAM53C, VEZT, RAB2A, MPZL1, GLG1, HYCC1, GAPVD1, TRIM71, GATAD2B, SLC6A12, RGP1, RAB18, GPT2, RAPGEF6, SIRAL1, TMEM170B, IRS4, PLAGL2, SFPQ,
DLGAP3, XIAP, SRPK2, HDAC2, CDH8, ETNK1, LETMD1, UBE2G1, HNRNPA3, ST6GAL2, SH2B3, RRAS2, CFAP58, ATXN10, ENSG00000273217, ARFGEF3, PANX1, POU2F1, FOXD3, PRKCA, YIPF4, PFN1, PLLP, PTCHD4, ZMAT2,
GFRA1, RCAN3, MAGT1, PTAR1, DMXL1, SRSF1, KATNIP, ESR2, FMNL2, MCM9, TBC1D2B, TBC1D12, OLIG3, AKR1D1, APOLD1, INHBA, EVX1, NTRK2, SHC4, ATXN7, SNX11, KCTD10, DACH1, ATP1B4, ANKRD40,
TMEM65, XPO7, SLC7A1, CTNNA3, ARPP19, CHD7, IMPG1, PDCL, LEPROTL1, SAV1, HHIP, CDH6, STK10, TENM4, ZNRF3, DENND2B, BAK1, CDKN2C, RSRC2, IRAK4, TFCP2L1, METTL8, KLF7, LSM12, AKIRIN1,
ZNF639, JAM3, ERLIN1

Predicted targets whose best site is 8mer (103):
IGF2BP2, ROCK1, HS3ST3A1, PFN2, TVP23C-CDRT4, G3BP2, YY1, UBN2, SBNO1, CCDC71L, MSL2, RIMKLB, ZFHX3, ZFP36L2, DMWD, ACVR1C, CSNK1A1, E2F5, ZFYVE9, UFL1, EP300, FGFR2, KCNH8, ITGB1BP1, SLC35B1,
CAV2, NEXMIF, NF1, CCDC88A, ALX1, SYNPO2L, FBXL4, ATXN2, C15orf32, EMSY, PLD1, MAFB, CENPM, TGFB2, POU4F1, CDC27, KIF2A, FNTA, UMPS, MUC7, PTBP2, SEPTIN11, BNC2, LNX1, HMGA2-AS1,
FAM168B, TBPL1, DIO2, ITGA2, HACD1, RBMX, TMEM178B, KRIT1, SOS2, SYNCRIP, AQP4, TIAL1, RHOBTB3, MRPL44, CLPB, RPGRIP1L, MBNL3, PPIF, SLC25A21, KCNJ15, FLT1, SCN2A, GABBR2, SH2D4B, TNFRSF19,
SOX1, POU6F2, GAB1, VAPB, RC3H1, PPP3R1, SCRN3, RUNX1T1, CCDC88C, STC2, MBTD1, ATP13A3, CPEB4, PITPNM3, PLP1, MSH3, HEATR1, VPS13A, SESN1, LARP4B, ARID4A, ING1, ZXDB, KCNJ13, RUBCN,
XRRA1, AAK1, BICD2
